Gene set: RT112
Species: Homo sapiens
Database: Harmonizome dataset CCLE Cell Line Gene Mutation Profiles
Description: Human urinary bladder transitional cell carcinoma established from the transitional cell carcinoma histological grade G2 excised from a female patient with untreated primary urinary bladder carcinoma in 1973. (BRENDA Tissue and Enzyme Source Ontology, BTO_0003724)
Set type: cell line
Association: gene-cell line associations by mutation of gene in cell line
Measurement: gene mutation by hybrid capture sequencing

Genes (101):
EIF4B, MLLT3, CNTN5, EP300, ACACA, ASPH, TRIM33, EIF4E, FGFR3, RECQL4, TP53, TCF21, IL21R, FLI1, SEPTIN9, HIF1A, CEP43, CRYBG1, DYRK1A, ALPK2, MAPKAPK3, CHD1, TMEM123, MAP3K1, ROBO1,
CACNB2, PIK3C2G, AFDN, ETV1, EPHA7, ADAM29, STK31, AKAP9, NPM1, ILK, RPS6KA5, ITPR2, SFPQ, CHD9, CNTN6, ADGRG4, CXCL12, PRKD3, CDK11B, ROBO2, MLKL, VEGFC, GUCY2C, HSP90B1, KLK7,
TSC2, DACH1, FLNC, ROR2, NACA, PAX3, CASTOR3P, CREB3L2, ACACB, KDM6A, FLCN, MAML3, MYC, MAML2, MAP3K14, NF1, FN1, NPR1, NEK3, COQ8A, MECOM, PGR, MAP2K1, CARD14, NRK,
ADAM28, TEC, EDN1, GRIA3, NUP214, TAB2, PRKDC, DMPK, RPS6KL1, CLTCL1, DDR2, NCAM1, EPHA6, GLI1, PPP1R3A, RPS6KB1, BCR, NR1H2, EXT1, MCM3AP-AS1, AKAP12, HNF1A, PEAK1, KMT2C, TRPS1,
HSP90AB1
